Disease: focal dermal hypoplasia
Species: Rattus norvegicus
Database: Alliance of Genome Resources disease annotations
Description: A syndrome characterized at birth by streaks of very thin skin (dermal hypoplasia), cutis aplasia, and telangiectases, and has material basis in heterozygous mutation in the PORCN gene on chromosome Xp11.23.
Identifier: DOID:2120
Synonyms: DHOF; FDH; focal dermal hypoplasias; FODH; Goltz's syndrome; Goltz-Gorlin syndrome
Parent terms: is a X-linked dominant disease; is a dysostosis; is a ectodermal dysplasia
Evidence codes: IEA electronic annotation

Associated genes (1):
- Porcn (porcupine O-acyltransferase): implicated via orthology, IEA based on PORCN (Hsa), Porcn (Mmu)
